Organism: Mus musculus
Source: Gene Ontology annotations
Aspect: biological process
Evidence codes: IBA biological aspect of ancestor; IEA electronic annotation; IGI genetic interaction; IMP mutant phenotype; ISO sequence orthology; ISS sequence or structural similarity

Genes annotated directly (21):
- Atg12 (autophagy related 12): involved in, IMP PMID:11266458; IEA; ISO
- Atg16l1 (autophagy related 16 like 1): involved in, IMP PMID:11266458; IEA; ISO
- Atg16l2 (autophagy related 16 like 2): involved in, IMP PMID:11266458
- Atg3 (autophagy related 3): acts upstream of or within, IMP PMID:24035364
- Atg5 (autophagy related 5): acts upstream of or within, IMP PMID:20453062; IMP (has input Gja1) PMID:22496425; IMP (has input Gjb1) PMID:22496425; IMP (has input Gjb2) PMID:22496425; 2 more | involved in, IMP PMID:11266458; IEA; ISO
- Atg7 (autophagy related 7): acts upstream of or within, IMP (has input Gja1) PMID:22496425; IMP (has input Gjb1) PMID:22496425; IMP (has input Gjb2) PMID:22496425; IMP PMID:23704209; 1 more | involved in, ISO
- Becn1 (beclin 1, autophagy related): acts upstream of or within, IMP PMID:14657337; IGI with Npc1 PMID:17468177 | involved in, IMP PMID:23332761
- Cln3 (CLN3 lysosomal/endosomal transmembrane protein, battenin): acts upstream of or within, IMP (occurs in Purkinje cell; occurs in cerebellum) PMID:16714284; IMP (occurs in pyramidal neuron; occurs in hippocampus CA2) PMID:16714284; IMP (occurs in pyramidal neuron; occurs in hippocampus CA3) PMID:16714284
- Map1lc3a (microtubule-associated protein 1 light chain 3 alpha): involved in, ISO
- Myo5a (myosin VA): involved in, ISO
- Nbr1 (NBR1, autophagy cargo receptor): involved in, ISS; IBA; IEA; ISO
- Pdcd6ip (programmed cell death 6 interacting protein): involved in, IMP PMID:25686249
- Pik3c2a (phosphatidylinositol-4-phosphate 3-kinase catalytic subunit type 2 alpha): acts upstream of or within, IGI with Gpr161 PMID:24098492
- Pik3c2b (phosphatidylinositol-4-phosphate 3-kinase catalytic subunit type 2 beta): acts upstream of or within, IGI with Pik3c2a PMID:24098492
- Pik3c3 (phosphatidylinositol 3-kinase catalytic subunit type 3): involved in, IMP PMID:23332761; IMP PMID:25578879
- Plaa (phospholipase A2, activating protein): involved in, ISS; IBA; IEA; ISO
- Rab2a (RAB2A, member RAS oncogene family): involved in, IMP PMID:28063257; ISS; IEA; ISO
- Rab2b (RAB2B, member RAS oncogene family): involved in, IMP PMID:28063257
- Tcirg1 (T cell, immune regulator 1, ATPase, H+ transporting, lysosomal V0 protein A3): acts upstream of or within, IMP PMID:23704209
- Trp53inp2 (transformation related protein 53 inducible nuclear protein 2): acts upstream of or within, IMP (occurs in skeletal muscle tissue) PMID:24713655
- Ulk1 (unc-51 like kinase 1): acts upstream of or within, IMP PMID:21258367 | involved in, IGI with Ulk1 (part of cellular response to amino acid starvation) PMID:21855797; ISO

Genes annotated directly: involved in, IEA (7):
Pik3r4, Stam, Stam2, Ubqln1, Vps25, Vps37b, Vps37c

Genes annotated directly: involved in, ISS; IEA; ISO (6):
- Ubxn6 (UBX domain protein 6)
- Yod1 (YOD1 deubiquitinase)
- Hdac10 (histone deacetylase 10)
- Vcp (valosin containing protein)
- Sqstm1 (sequestosome 1)
- Snf8 (SNF8, ESCRT-II complex subunit, homolog (S. cerevisiae))

Genes annotated directly: involved in, IBA (8):
- Ei24 (etoposide induced 2.4 mRNA)
- Rab3gap2 (RAB3 GTPase activating protein subunit 2)
- Uvrag (UV radiation resistance associated gene)
- Vps13a (vacuolar protein sorting 13A)
- Vps13c (vacuolar protein sorting 13C)
- Vps41 (VPS41 HOPS complex subunit)
- Vti1a (vesicle transport through interaction with t-SNAREs 1A)
- Vti1b (vesicle transport through interaction with t-SNAREs 1B)

Genes annotated directly: involved in, IEA; ISO (5):
- Tmem74 (transmembrane protein 74)
- Tbc1d5 (TBC1 domain family, member 5)
- Atg14 (autophagy related 14)
- Tecpr1 (tectonin beta-propeller repeat containing 1)
- Zfyve1 (zinc finger, FYVE domain containing 1)

Complexes and other annotated entities (3):
- Atg12-Atg5-Atg16l1 complex: involved in, IMP PMID:11266458
- Atg12-Atg5-Atg16l2 complex: involved in, IMP PMID:11266458
- Atg5-Atg12 complex: involved in, IMP PMID:11266458

Further genes annotated to more specific terms (203):
9930111J21Rik1 Abi2 Acbd5 Afg2b Ambra1 Ap4m1 Ap5z1 Arfip2 Arhgap26 Arl8b Armc3 Atg10 Atg101 Atg13 Atg2a Atg2b Atg4a Atg4b Atg4c Atg4d Atg9a Atg9b Atm Atp13a2 Atp2a2
Atp6v0a1 Atp6v0a2 Atp6v0a4 Aup1 Bag3 Bcas3 Bcl2l13 Becn2 Bnip3 Btrc C9orf72 Calcoco2 Calm1 Calm2 Calm3 Chek2 Chmp1a Chmp1b Chmp2a Chmp2b Chmp3 Chmp4c Chmp5 Chmp6 Chmp7
Clec16a Csnk1a1 Ctsd Cul1 Ddrgk1 Dele1 Deptor Diaph3 Dnajc16 Dram1 Eif2ak1 Eif2s1 Elapor1 Elavl1 Elp6 Emc6 Ep300 Epg5 Epm2a F830016B08Rik Fbxl4 Fundc1 Gaa Gabarap Gabarapl1
Gabarapl2 Gba1 Gimap6 Gm12185 Gm4841 Gm5431 Hdac6 Igtp Iigp1 Irgm1 Irgm2 Irgq Kat5 Lamp2 Lamtor1 Lgals8 Lmx1b Lrba Lypla1 Map1lc3b Mapk3 Mcoln1 Mfn2 Mfsd8 Mtor
Nipsnap1 Nipsnap2 Nipsnap3a Nipsnap3b Ogt Oma1 Optn Pacs2 Pdzd8 Pex10 Pex12 Pex2 Pex5 Phb2 Pink1 Pip4k2a Pip4k2b Pip4k2c Pjvk Plekhm1 Plekhm2 Pptc7 Prkaa1 Prkn Psen1
Rab19 Rab1a Rab1b Rab23 Rab33a Rab33b Rab39a Rab43 Rab7 Rb1cc1 Rbx1 Retreg1 Retreg2 Retreg3 Rheb Rimoc1 Rnf213 Rps6kb1 Rptor Rraga Rragc Rubcnl Rufy4 Setd2 Smurf1
Snap29 Snapin Snx14 Snx30 Snx7 Spart Spata33 Spg11 Stbd1 Sting1 Stx12 Stx17 Syk Synpo2 Tex264 Tgtp1 Tgtp2 Timm23 Tmem41b Tom1 Traf6 Trim21 Trim32 Trp53inp1 Uba5
Ubac2 Ube3c Ubqln2 Ufc1 Ufl1 Ufm1 Ulk2 Ulk3 Usp7 Vamp8 Vmp1 Vps11 Vps16 Vps18 Vps33a Vps39 Vps4a Vps4b Wdfy3 Wdr45 Wdr45b Wdr81 Wipi1 Wipi2 Ykt6
Zdhhc19 Zfyve26 Zranb1

GO term: macroautophagy
The autophagic process that proceeds via the formation of an autophagosome.
Identifier: GO:0016236
Parent terms: is a autophagy
Child terms with annotated genes: mitophagy (60); pexophagy (17); ribophagy (2); aggrephagy (13); nucleophagy (23); reticulophagy (23); glycophagy (12); lipophagy (4); autophagosome-lysosome fusion (24); autophagosome-endosome fusion (1); autophagosome maturation (50); xenophagy (5); autophagosome organization (122)
